GO0006807 nitrogen compound metabolic process
Homo sapiens, miEAA, miRWalk GO mature

microRNAs (10):
- hsa-miR-1226-3p
- hsa-miR-124-3p
- hsa-miR-125b-5p
- hsa-miR-155-5p
- hsa-miR-221-3p
- hsa-miR-224-5p
- hsa-miR-26b-5p
- hsa-miR-320a-3p
- hsa-miR-335-5p
- hsa-miR-7-5p
